microRNA: hsa-miR-301b-3p (part 1 of 2)
Species: Homo sapiens
Database: DIANA-TarBase v9

Targets supported by Chimeric fragments, HITS-CLIP (4):
UBL3, NIPA1, THOP1, CLIP1

Targets supported by Chimeric fragments, HITS-CLIP, PAR-CLIP (3):
SPATA2, TMOD3, SYBU

Targets supported by HITS-CLIP (2182):
AAK1, AAMP, ABCA1, ABCA5, ABCC10, ABCC4, ABCC9, ABCF2, ABCF2-H2BK1, ABHD13, ABHD2, ABHD3, ABI2, ABL1, ABRAXAS2, AC079447.1, ACAD9, ACAT2, ACER3, ACIN1, ACO1, ACO2, ACP3, ACSS2, ACTL6A,
ACVR1C, ACVR2B, ADAM22, ADAMTS12, ADARB1, ADCY1, ADCY9, ADCYAP1, ADD3, ADGRA3, ADGRB2, ADGRB3, ADGRE2, ADGRE3, ADGRG6, ADGRL2, ADGRL4, ADI1, ADK, ADO, ADRA2A, ADSL, AFAP1L2, AFG2A, AFP,
AGA, AGL, AGO4, AGTPBP1, AHCYL2, AIMP1, AK3, AKAP13, AKAP6, AKIRIN2, ALDH1A1, ALDOA, ALG14, ALMS1, AMER1, AMER2, AMIGO1, AMN1, AMY2B, AMZ2, ANAPC2, ANGEL1, ANGPT1, ANK2, ANKAR,
ANKLE2, ANKMY2, ANKRD11, ANKRD12, ANKRD13C, ANKRD34B, ANLN, ANO10, ANTXR2, AP2A2, AP3D1, AP4E1, APAF1, APBA1, APBB2, APC, APCDD1, APH1A, APH1B, API5, APMAP, APPBP2, ARAP2, ARCN1, ARF1,
ARFGAP2, ARFGAP3, ARFGEF1, ARFGEF2, ARFGEF3, ARFIP1, ARHGAP19, ARHGAP19-SLIT1, ARHGAP20, ARHGAP32, ARHGAP33, ARHGEF4, ARID2, ARID4A, ARID4B, ARID5B, ARK2C, ARL2BP, ARL4C, ARL6IP5, ARL8B, ARMC1, ARMC10, ARMCX2, ARPC2,
ARX, ASAP2, ASB8, ASH1L, ASNS, ASXL2, ATAD2, ATAD5, ATE1, ATF1, ATG101, ATG12, ATG14, ATG2B, ATG9A, ATL3, ATM, ATOX1, ATP11A, ATP11C, ATP1A1, ATP2B3, ATP6V0A1, ATP6V0D1, ATP6V1A,
ATP6V1B2, ATP8A1, ATP8B1, ATP8B2, ATRAID, ATRNL1, ATXN1, ATXN10, ATXN3, ATXN7L3B, AUP1, AUTS2, AXIN2, AZI2, B2M, B3GALT2, B3GALT9, B4GALT5, B4GALT6, BACH2, BAG2, BAMBI, BAZ1A, BBS7, BCAN,
BCDIN3D, BCL2L2, BCL2L2-PABPN1, BCL6B, BCL7B, BDH1, BDP1, BEX3, BEX5, BHLHE41, BICD2, BID, BIRC5, BLTP1, BLTP3A, BMAL1, BMP2K, BMPER, BMPR2, BOK, BORCS5, BRAF, BRD1, BRD10, BRD7,
BRIP1, BRPF3, BRSK1, BTBD7, BTRC, BUD23, BYSL, BZW1, C14orf119, C18orf32, C1orf21, C1orf216, C1QL3, C1S, C21orf58, C2CD5, C2orf15, C2orf68, C3orf70, C5, C5orf15, C6orf120, C6orf62, C7orf25, C8orf33,
CA12, CAB39, CAB39L, CABIN1, CACNA2D1, CACNB2, CACUL1, CADM2, CADPS, CADPS2, CALCOCO1, CALM2, CAMTA1, CAPN7, CARM1, CARMIL1, CARNMT1, CASD1, CASK, CASTOR2, CAV1, CBLB, CBX6, CBY1, CC2D1B,
CCAR1, CCDC112, CCDC126, CCDC137, CCDC142, CCDC170, CCDC47, CCDC50, CCDC6, CCDC71L, CCDC85C, CCDC88A, CCN2, CCNA1, CCND3, CCNDBP1, CCNE2, CCNJ, CCNY, CCNYL1, CCSAP, CCSER2, CCT4, CCT7, CD24,
CD276, CD2AP, CD300A, CD44, CD47, CD9, CDC14A, CDC23, CDC42BPB, CDC42BPG, CDC42SE2, CDC73, CDCA2, CDCA4, CDH11, CDH13, CDH2, CDIN1, CDK16, CDK2AP1, CDKL5, CDS1, CDS2, CEBPG, CELF1,
CELSR2, CEMIP, CENPC, CENPI, CENPO, CENPS, CENPS-CORT, CEP120, CEP135, CEP162, CEP192, CEP250, CEP295, CEP43, CEP63, CEP68, CEP85, CEP85L, CEP97, CEPT1, CERCAM, CERS6, CFAP36, CFAP69, CGN,
CGRRF1, CHD4, CHD5, CHD9, CHI3L1, CHL1, CHM, CHML, CHMP4B, CHPT1, CHRM2, CHST1, CHST11, CHST15, CIAO1, CIAO3, CIP2A, CISD1, CIT, CKAP2L, CKMT1A, CKMT1B, CLASP2, CLCN4, CLIP4,
CLN3, CLPX, CMTM4, CMTM6, CMTM7, CMTR2, CNKSR2, CNNM2, CNOT7, CNOT9, CNR1, CNTN1, CNTNAP5, COA7, COG5, COL1A1, COL1A2, COL4A4, COL5A1, COL6A3, COMMD3-BMI1, COMMD8, COPB1, COPG1, COPG2,
COPS2, COQ5, COQ7, CORO2A, COX18, CPA4, CPAP, CPD, CPEB1, CPLANE1, CPNE3, CPSF2, CRACD, CRAMP1, CRBN, CREB1, CREB3L2, CREM, CRIM1, CRLS1, CROT, CRTC2, CRY2, CSE1L, CSGALNACT1,
CSMD1, CSNK2A1, CSRNP3, CSTF3, CTC1, CTDP1, CTDSPL2, CTNNA2, CTNNBL1, CTNS, CTTNBP2, CUL3, CUL4A, CUL4B, CUX2, CXCL12, CXCL5, CXCR4, CYB561, CYBRD1, CYLD, CYRIB, CYS1, DAAM1, DAD1,
DAGLB, DAPK1, DBT, DCAF1, DCAF10, DCAF12, DCC, DCDC2, DCLK2, DCPH1, DCPS, DCTN5, DCX, DDAH1, DDR1, DDR2, DDX1, DDX17, DDX24, DDX31, DDX46, DDX52, DDX60L, DENND10, DENND11,
DENND1A, DEPDC5, DERL2, DGKE, DGKH, DGKI, DHDDS, DHX29, DHX36, DHX40, DIAPH3, DIP2A, DIP2C, DIPK1B, DISP1, DKK3, DLC1, DLG2, DLG3, DMRTA2, DMXL1, DNAAF5, DNAJA1, DNAJA2, DNAJC1,
DNAJC14, DNAJC21, DNAJC22, DNAJC24, DNAJC3, DNAJC6, DNAL1, DNM1L, DNM2, DNM3, DOCK10, DOCK3, DPH5, DPP6, DPY19L1, DPY19L4, DPYSL2, DTNA, DTWD1, DUSP11, DUSP16, DUSP19, DYNC1I2, DYNC1LI2, DYNLL2,
DYRK2, DZIP3, E2F3, E2F7, ECI2, ECT2, EDIL3, EDN1, EEF1AKMT2, EEF1E1, EEF1E1-BLOC1S5, EFCAB14, EFL1, EFNA5, EFNB2, EGFR, EGR3, EHD1, EIF1, EIF2A, EIF2AK1, EIF2B4, EIF2S1, EIF2S2, EIF2S3,
EIF3A, EIF3C, EIF3CL, EIF3F, EIF3M, EIF4A2, EIF4E2, EIF4EBP2, EIF5, EIF5A2, ELAPOR2, ELK3, ELK4, ELMO3, ELOVL6, ELP1, EML1, EMP1, EMP2, ENDOD1, ENPP1, ENPP2, ENSG00000167774, ENSG00000241489, ENSG00000249967,
ENSG00000256206, ENSG00000256646, ENSG00000257390, ENSG00000258465, ENSG00000258539, ENSG00000258728, ENSG00000259522, ENSG00000261832, ENSG00000266086, ENSG00000267261, ENSG00000268163, ENSG00000269533, ENSG00000269547, ENSG00000270149, ENSG00000272617, ENSG00000272772, ENSG00000273155, ENSG00000281039, ENSG00000284057, ENSG00000284461, ENSG00000284820, ENSG00000285130, ENSG00000285238, ENSG00000285542, ENSG00000285635,
ENSG00000285897, ENSG00000285901, ENSG00000285953, ENSG00000285982, ENSG00000286235, ENSG00000288698, ENSG00000289027, ENSG00000290315, ENTPD3, ENTREP3, ENY2, EP400, EPB41L5, EPHA4, EPHA7, ERBB4, ERC1, ERC2, ERCC6L, ERCC8, ERG, ERGIC1, ERMARD, ERMN, ERP44,
ESRRA, ESRRG, ESYT1, ESYT2, ETNK1, ETS2, ETV1, ETV5, EVI2B, EVI5, EXOC1, EXOC5, EXOC6, EXOSC9, EYA3, EZR, F2RL1, F8A3, FA2H, FAABTP, FABP3, FAF2, FAM117B, FAM149A, FAM171B,
FAM186B, FAM199X, FAM204A, FAM20C, FAM216A, FAM76A, FANCB, FANCF, FANCL, FASN, FASTKD3, FAT3, FAT4, FAXC, FBN1, FBXO25, FBXO3, FBXO34, FBXO41, FBXO45, FBXO9, FBXW7, FER, FERMT2, FEZ2,
FGD4, FGF1, FGF14, FGFR1OP2, FHIP1B, FKBP5, FLAD1, FLOT2, FLRT2, FMN2, FMNL2, FNBP1, FNBP1L, FNDC3B, FOXA1, FOXC2, FOXG1, FOXK2, FOXO1, FREM2, FRG1, FRMD4A, FRRS1L, FRY, FRZB,
FSD1L, FST, FUBP1, FUS, FUT4, FUT9, FXN, FYCO1, FYN, G0S2, G3BP1, G6PC3, GAB1, GABARAPL1, GABRB3, GADD45A, GALNT2, GALNT4, GALNT7, GANAB, GAP43, GAPVD1, GARRE1, GARS1, GAS2L1,
GATA2, GATA3, GATA6, GCNT4, GDA, GDE1, GDI1, GEN1, GGA1, GGA2, GGNBP2, GIGYF1, GIPC1, GJA1, GLCCI1, GLE1, GLIPR2, GLIS2, GLTP, GLUD1, GLYR1, GMDS, GMNN, GMPPA, GNAI3,
GNG12, GNPTAB, GOLGA2, GOLGA5, GOLM2, GOLPH3, GORASP2, GPATCH11, GPATCH8, GPC5, GPCPD1, GPD1L, GPHN, GPR135, GPR137B, GPR137C, GPR158, GPR26, GPRASP3, GRB2, GREB1, GRHL1, GRHL2, GRIA3, GRIA4,
GRIN2A, GRIN2B, GRM2, GRM3, GRM5, GRPEL2, GSTO2, GTF2E1, GTF2H1, GTF2H2, GTF2H3, GTF2H5, GTF2I, GTF3C1, GUCY1A2, GULP1, GXYLT1, H3C3, H4C1, H4C8, HACD2, HACE1, HACL2, HARS1, HCFC2,
HDAC6, HDHD2, HEATR3, HEATR5B, HECTD1, HECTD4, HECW2, HEG1, HELLS, HEMK1, HERC1, HERC3, HERC4, HERC5, HFE, HGSNAT, HHATL, HIF1A, HK1, HLTF, HMCES, HMG20A, HMGB1, HMGB2, HMGN3,
HMOX2, HNRNPA0, HNRNPR, HOMEZ, HOPX, HOXC11, HP1BP3, HS2ST1, HSDL1, HSDL2, HSF2, HSP90AA1, HSPA13, HSPA1A, HSPA2, HSPA4, HSPA4L, HSPE1-MOB4, HSPH1, HTATSF1, HTR1B, HTR2A, HYAL1, HYOU1, IARS1,
IARS2, IBTK, ICE2, ID4, IDH1, IDH3G, IDS, IER5L, IFNAR1, IFT140, IFT57, IFT74, IFT80, IGF1, IGF1R, IGF2BP3, IGSF11, IGSF3, IKZF4, IL11RA, IL18BP, IL1RAP, IL1RAPL1, IL6R, IMMP2L,
IMMT, INAFM2, ING1, ING2, ING3, INHBB, INPP4B, INPP5A, INPPL1, INSIG1, INSIG2, INSM1, INTS2, INTS6, INTS6L, INTS8, INVS, IPO7, IPO8, IPPK, IQGAP1, IRAK1, IRF2, IRS1, IRX2,
IRX4, ISCA1, ISG20L2, ISY1, ISY1-RAB43, ITFG1, ITGA2, ITGA5, ITGAV, ITGB3, ITPKB, ITPR3, ITSN1, JAM2, JAM3, JTB, JUNB, KALRN, KANSL1L, KATNAL1, KCNA1, KCNA3, KCNA4, KCNK1, KCNK10,
KCNMA1, KCNQ5, KCNS2, KCNV1, KDELR1, KDELR3, KDM1B, KDM3A, KDM7A, KDR, KDSR, KIAA0513, KIAA1191, KIAA1217, KIAA1549, KIAA1586, KIAA1671, KIF14, KIF16B, KIF18A, KIF1A, KIF20B, KIF26A, KIF3B, KIF3C,
KIF5A, KIF5C, KLF10, KLF2, KLHDC1, KLHL2, KLHL20, KLHL36, KLHL5, KLHL9, KMT5B, KNTC1, KPNA1, KPNA3, KPNA5, KRIT1, KTN1, LAMA2, LAMA5, LAMP2, LAMTOR3, LANCL3, LAP3, LARP4B, LARS1,
LDB1, LDHA, LDLRAD3, LEPROT, LGR4, LIN7C, LINGO2, LIPA, LIPT1, LMBR1, LMBR1L, LMBRD2, LMO7, LMX1B, LNPEP, LNPK, LNX2, LONP2, LONRF2, LPCAT4, LPGAT1, LRATD2, LRCH1, LRCH2, LRCH3,
LRIG2, LRP12, LRP1B, LRP2, LRPAP1, LRRC40, LRRC41, LRRC45, LRRC55, LRRC59, LRRC7, LRRC8B, LRRC8E, LRRCC1, LRRK1, LRRK2, LRRTM2, LSG1, LSM11, LTA4H, LTBP1, LTN1, LTO1, LUC7L3, LY6K,
LYAR, LYPD3, LYPD6, LYRM4, LYRM9, LYSET, LYSMD2, LYSMD3, M6PR, MACF1, MAEA, MAFF, MAGI1, MAGI2, MAGIX, MAML3, MAN1A2, MAN2A2, MAN2C1, MAOA, MAP2, MAP3K1, MAP3K14, MAP3K3, MAP7,
MAPK10, MAPK13, MAPK14, MAPKAPK5, MAPKBP1, MARCHF3, MARCKS, MARCKSL1, MARK2, MARVELD3, MASP1, MAST4, MAT2B, MATCAP2, MATR3, MAVS, MBD4, MBIP, MBOAT2, MBTPS2, MCC, MCM3, MCM6, MCTS2, MCUB,
MDFIC, MDN1, MED14, MED28, MED29, MED8, MEF2C, MEIOC, MESP2, METRNL, METTL14, MEX3B, MEX3D, MFF, MFN1, MFSD8, MGAT4A, MGME1, MIA3, MID1, MIER1, MIER3, MINDY2, MINDY3, MIS12,
MKNK1, MKNK2, MLH1, MLH3, MLLT10, MLLT3, MLLT6, MMAA, MMP16, MMP24, MMUT, MN1, MNT, MOG, MORF4L1, MPC2, MPHOSPH8, MPI, MPP1, MPV17L2, MPZL1, MRPL10, MRPL19, MRPL28, MRPL42,
MRPL45, MRPL52, MRPS35, MRTFA, MSH2, MSH3, MSH6, MSI2, MSL1, MSL2, MT-CO1, MT-CYB, MTHFD1, MTHFD2, MTIF3, MTLN, MTMR10, MTMR6, MTMR9, MTR, MTREX, MUC6, MXI1, MXRA8, MYCL,
MYH10, MYL12A, MYL12B, MYLK, MYO18A, MYO1D, MYO1E, MYO9A, MYT1L, NAB1, NACC2, NADK, NADK2, NALF2, NAP1L1, NAP1L3, NAPB, NAT10, NAV2, NBAS, NBEA, NBEAL1, NBEAL2, NBN, NCAM1,
NCAN, NCAPG2, NCBP1, NCEH1, NCK2, NCOA1, NCOA4, NCOA7, NCOR1, NDFIP1, NDFIP2, NDNF, NDRG2, NDRG3, NDUFA8, NDUFS8, NDUFV1, NECAB1, NECAP1, NEDD1, NEDD4L, NEFM, NEK9, NELFB, NES,
NEUROD6, NEUROG2, NF2, NFATC2, NFATC2IP, NFIA, NFIL3, NFX1, NFYA, NFYC, NHLRC2, NHS, NHSL3, NID2, NIPA2, NIPAL3, NIPBL, NIPSNAP3A, NKAP, NKRF, NLN, NLRX1, NME1, NME1-NME2, NME5,
NME7, NME9, NNT, NOC3L, NOL11, NOL4L, NOL9, NOTCH4, NOVA2, NPAS3, NPEPPS, NPNT, NPTX1, NR1H2, NR2C1, NR2F2, NRCAM, NRP1, NRXN1, NSF, NSFL1C, NT5DC2, NT5DC3, NT5E, NTN4,
NUAK1, NUDT10, NUDT11, NUDT22, NUDT3, NUDT4B, NUP188, NUP205, NUP210, NUP37, NUP85, NXPH1, NYAP1, NYAP2, OAZ1, OCRL, OGA, OGDH, OGFOD1, ONECUT2, OPA1, OPTN, OSBP2, OSBPL1A, OSBPL3,
OSBPL6, OSBPL8, OSER1, OSMR, OTUD3, OXA1L, P2RX7, P2RY2, P3H4, P4HA1, PABIR1, PABPC4L, PABPN1, PAFAH1B1, PAFAH1B3, PAIP2, PAIP2B, PAK3, PAM, PANK2, PANK4, PANX1, PAPOLA, PAPOLG, PAPSS1,
PAQR5, PARG, PATJ, PBRM1, PBX3, PCDH18, PCDH7, PCDHA1, PCDHA10, PCDHA11, PCDHA12, PCDHA13, PCDHA2, PCDHA3, PCDHA4, PCDHA6, PCDHA7, PCDHA8, PCDHA9, PCDHAC1, PCDHAC2, PCDHB11, PCDHB2, PCDHGC3, PCLO,
PCM1, PCMT1, PCMTD1, PCNP, PCSK5, PCYOX1L, PDAP1, PDCD6IP, PDE10A, PDE5A, PDE7A, PDE7B, PDF, PDGFRA, PDPK1, PDSS1, PDSS2, PEAK1, PEBP1, PEDS1-UBE2V1, PEMT, PEX1, PEX14, PEX39, PEX5L,
PFAS, PFKFB2, PGAP1, PGM2, PGM2L1, PGM3, PGM5, PGR, PHACTR4, PHF19, PHF3, PHF5A, PHIP, PHTF2, PHYH, PI15, PI4K2A, PI4KA, PIANP, PIAS1, PIAS2, PICALM, PIGB, PIGBOS1, PIGM,
PIGP, PIGV, PIGY, PIK3C3, PIK3CA, PIK3R1, PIK3R4, PIP4K2B, PITPNC1, PITPNM1, PKD2, PKN2, PLAA, PLAC8, PLBD2, PLCE1, PLCL1, PLCXD1, PLEKHA5, PLEKHH1, PLK4, PLPP5, PLPPR1, PLPPR5, PLSCR1,
PLSCR4, PLXDC2, PLXNA2, PMP2, PMPCA, PNPLA3, PNPT1, PNRC2, PODXL, POLA1, POLE, POLH, POLR1B, POLR3A, POLR3B, POLR3D, POMK, POP7, POU3F2, POU6F1, PPA2, PPARG, PPFIBP1, PPIG, PPIP5K2,
PPM1D, PPM1E, PPM1F, PPME1, PPP1R12A, PPP1R16B, PPP1R8, PPP1R9A, PPP1R9B, PPP2CB, PPP2R3A, PPP2R5E, PPP3CA, PPP3CB, PPP4R1, PPP4R2, PPP4R3A, PPP4R4, PPP6R1, PPP6R2, PPP6R3, PRDM15, PRDX6, PRELID3B, PREPL,
PREX2, PRKACA, PRKAG2, PRKAR1A, PRKAR2A, PRKAR2B, PRKCE, PRKCI, PRKDC, PRLR, PRMT1, PRMT3, PROM2, PROS1, PROSER1, PROX1, PRPF3, PRPF38B, PRPS1, PRR11, PRRC2B, PRRX1, PRUNE1, PRUNE2, PSD,
PSD3, PSEN1, PSMA1, PSMD11, PSMD5, PSMD7, PSME3, PSMG1, PTAR1, PTBP2, PTDSS1, PTGER3, PTGES, PTGFRN, PTGR3, PTK2, PTK2B, PTK7, PTN, PTP4A1, PTP4A2, PTP4A3, PTPN11, PTPN14, PTPN3,
PTPN4, PTPN9, PTPRG, PTPRK, PTPRQ, PTPRZ1, PTX3, PUDP, PUM3, PUS7, PUS7L, QRICH1, QRSL1, QSER1, QTMAN, R3HDM1, RAB12, RAB22A, RAB2A, RAB33B, RAB39B, RAB3GAP1, RAB43, RAB4A, RAB6B,
RABEPK, RACGAP1, RAD54L2, RAE1, RAI1, RALGAPA2, RALGAPB, RANBP2, RAP1B, RAP1GDS1, RAPGEF4, RAPGEF5, RASAL2, RASD1, RASGEF1A, RASGEF1B, RASSF1, RASSF2, RAVER2, RBBP4, RBM17, RBM18, RBM26, RBM33, RBMS1,
RCAN1, RCC2, RCN2, RCOR3, RDX, REEP1, REL, RELL1, RELN, REPS2, RFC1, RFXAP, RGPD6, RGPD8, RGS17, RHOA, RHOBTB3, RHOT1, RHOU, RIC1, RIC8B, RIF1, RIMBP2, RIMKLA, RIMS4,
RIN2, RIOK3, RLF, RNF103-CHMP3, RNF11, RNF128, RNF130, RNF141, RNF144A, RNF152, RNF167, RNF19A, RNF2, RNF216, RNF41, RNPS1, ROCK2, ROR1, RORB, RP2, RPL17-C18orf32, RPL36A-HNRNPH2, RPL37, RPS10, RPS10-NUDT3,
RPS23, RPS6, RPS6KA1, RPS6KA3, RPS6KB1, RPS8, RRAGC, RRM2, RRM2B, RRP1B, RRP8, RSBN1, RSC1A1, RSPRY1, RSRC2, RSRP1, RTF2, RTN1, RUFY1, RUNX1T1, RYBP, SACK1D, SALL2, SALL4, SAMD10,
SAMD3, SANBR, SARS2, SAT1, SCAMP4, SCAPER, SCARB2, SCCPDH, SCML1, SCN2A, SCN3A, SCN8A, SCN9A, SCO1, SCP2, SCRN3, SCYL2, SCYL3, SDE2, SDK2, SEC11A, SEC11C, SEC24D, SEH1L, SEL1L,
SELENON, SEMA3C, SEMA4F, SENP1, SERBP1, SERP1, SERPINE1, SERPINE2, SESN2, SET, SETD3, SEZ6L2, SFMBT1, SFT2D1, SFT2D2, SGIP1, SGK1, SGTB, SH3BGRL2, SH3BP4, SH3D19, SH3RF1, SH3RF3, SHC3, SHH,
SHISA2, SHISA6, SHLD2, SHOX2, SHROOM2, SHROOM4, SIRAL2, SIRT1, SKIL, SKP1, SLA, SLAIN2, SLC10A7, SLC16A14, SLC16A7, SLC19A2, SLC1A2, SLC20A1, SLC20A2, SLC22A23, SLC25A14, SLC25A23, SLC25A24, SLC25A29, SLC25A36,
SLC25A37, SLC25A46, SLC27A1, SLC29A2, SLC2A3, SLC2A4, SLC2A4RG, SLC2A6, SLC30A4, SLC30A9, SLC31A1, SLC33A1, SLC35D1, SLC35E3, SLC36A4, SLC38A7, SLC39A6, SLC43A2, SLC43A3, SLC45A4, SLC4A4, SLC4A8, SLC5A4, SLC66A2, SLC66A3,
SLC6A17, SLC6A6, SLC6A8, SLC7A11, SLC7A14, SLC7A2, SLC7A3, SLC8A1, SLC9A2, SLC9A6, SLC9A8, SLF2, SLFN13, SLIT2, SLITRK3, SLITRK4, SLITRK5, SLK, SLTM, SMARCA5, SMARCAD1, SMARCC2, SMC1A, SMIM13, SMIM14,
SMNDC1, SMPDL3A, SMURF2, SNAPIN, SNN, SNPH, SNRPB2, SNTB2, SNUPN, SNX13, SNX14, SNX2, SOCS4, SOCS6, SORBS2, SORCS1, SORT1, SOWAHB, SOX11, SOX4, SP3, SP4, SP8, SPART, SPAST,
SPCS3, SPIN1, SPIN4, SPIRE1, SPOCK1, SPPL2A, SPRED1, SPRYD3, SPTBN2, SPTLC1, SPTSSA, SRD5A3, SRP54, SRP9, SRRM2, SRSF11, SRSF2, SRSF5, SSBP2, ST18, ST3GAL6, ST6GALNAC5, ST8SIA3, ST8SIA6, STAC2,
STAG1, STAMBP, STAMBPL1, STARD4, STAT3, STC1, STEAP4, STIM1, STIM2, STK3, STK40, STMN2, STOM, STON2, STRBP, STT3A, STX3, STX6, STX7, STXBP1, STYX, SULF1, SUMF2, SUMO1, SUPT3H,
SUPT4H1, SUPV3L1, SUSD6, SUV39H1, SVEP1, SYAP1, SYDE1, SYDE2, SYNPR, SYT16, TACC1, TAF1, TAF13, TAF3, TAF4, TAF4B, TAF5L, TAFA1, TANC1, TAOK1, TASOR, TBC1D12, TBC1D19, TBC1D4, TBC1D9,
TBCE, TBCEL, TBL1X, TBP, TBPL1, TCAIM, TCEAL4, TCF25, TCF3, TCP1, TCTN3, TDRD3, TDRD7, TDRP, TENM2, TENM3, TENM4, TEX2, TFAP2C, TFCP2L1, TFPI, TGFA, TGFBR1, TGIF1, THAP1,
THAP12, THG1L, THNSL1, THOC2, THSD7A, TIA1, TIAM1, TIAM2, TIE1, TIMMDC1, TLCD4, TLCD5, TLK1, TLL1, TM2D1, TM4SF18, TM9SF1, TMA16, TMED4, TMED8, TMEM106B, TMEM121B, TMEM128, TMEM132B, TMEM147,
TMEM14C, TMEM158, TMEM161B, TMEM167B, TMEM170A, TMEM178B, TMEM179B, TMEM200C, TMEM209, TMEM250, TMEM38A, TMEM38B, TMEM41B, TMEM50A, TMEM87B, TMF1, TMOD2, TMPO, TMT1B, TMTC4, TMUB2, TMX1, TNFRSF19, TNFRSF1B, TNFSF10,
TNFSF9, TNK2, TOM1L1, TOMM34, TOX, TP53I3, TP63, TPP1, TPP2, TPR, TRAK1, TRAM1L1, TRAM2, TRANK1, TRAP1, TRAPPC13, TRERF1, TRIB2, TRIM23, TRIM24, TRIM3, TRIM36, TRIM56, TRIM59-IFT80, TRIM62,
TRIM67, TRIM71, TRIP11, TRIT1, TRPC4, TRPM7, TRPS1, TSC1, TSHZ1, TSHZ2, TSKU, TSNAX, TSPAN17, TSPAN18, TSPAN5, TSPAN6, TSPAN7, TSPYL2, TTBK2, TTC14, TTC21B, TTC3, TTC39C, TTI1, TTLL12,
TTLL7, TTN, TTPAL, TTYH2, TUB, TUBB, TUBGCP4, TUT4, TUT7, TVP23A, TXLNA, TXLNB, TYW5, UBA3, UBAP1, UBE2B, UBE2D1, UBE2H, UBE2I, UBE2R2, UBE2V1, UBE3A, UBE3B, UBE3D, UBE4A,
UBE4B, UBQLN2, UBR2, UBR3, UBR5, UBR7, UBTF, UCHL3, UCK2, UCKL1, UCP2, UGDH, UGGT1, UGGT2, ULK2, UNC13C, UNC5D, UNC79, UNK, UNKL, UPF2, UQCR10, UQCRC1, UQCRFS1, URB1,
USO1, USP10, USP15, USP2, USP28, USP32, USP33, USP38, USP46, USP48, USP53, USP54, USP6, USP8, USP9Y, USPL1, UTP20, UTP25, UTRN, UTS2B, UVRAG, UXS1, VAMP1, VAMP3, VAPB,
VASH1, VAT1, VEZT, VIRMA, VMA12, VMA21, VMP1, VPS26A, VPS35, VPS50, VSIG10, WAPL, WARS2, WASF3, WBP4, WDFY3, WDR11, WDR19, WDR26, WDR35, WDR37, WDR4, WDR47, WDR48, WDR7,
WDR89, WDTC1, WIPF3, WIPI1, WNK1, WNK3, WNT2B, WNT5A, WRNIP1, WSB1, WSB2, WWC3, WWOX, WWP1, XBP1, XIAP, XK, XPNPEP3, XPO4, XRCC5, XTBD1, YARS1, YEATS4, YIPF1, YIPF3,
YOD1, YPEL2, YWHAB, ZBED4, ZBED6, ZBTB21, ZBTB33, ZBTB4, ZBTB41, ZBTB49, ZBTB7A, ZC3H14, ZC3H15, ZCCHC17, ZCCHC2, ZCCHC3, ZCCHC4, ZCCHC7, ZCCHC8, ZDBF2, ZDHHC17, ZDHHC2, ZDHHC20, ZDHHC23, ZDHHC7
